Gene set: HP_ABNORMAL_ADIPOSE_TISSUE_MORPHOLOGY
Species: Homo sapiens
Database: MSigDB 2026.2.Hs, Human Phenotype Ontology
Description: Abnormal adipose tissue morphology. An abnormality of adipose tissue, which is loose connective tissue composed of adipocytes. [https://orcid.org/0000-0002-0736-9199]
Exact source: HP:0009124

Members (254):
AARS1, ABCC6, ABCC9, ACTB, ACTC1, ACTN2, ADA2, ADAR, ADRA2A, AGPAT2, AKT1, AKT2, ALB, ALDH3A2, ALG11, ALG12, ALG3, ALG8, ALG9, ALMS1, ALX1, ALX3, ANKRD1, AP2S1, APC,
ARMC5, ATP6V0A2, ATP6V1A, ATP6V1E1, ATRX, B4GALT7, BAG3, BAG5, BANF1, BLM, BMPR1A, BRAF, BSCL2, BUD13, CAP2, CARS1, CASP10, CAV1, CAVIN1, CDC73, CDH23, CDKN1B, CDKN2B, CHCHD10, CIDEC,
CLMP, COL3A1, COPZ1, COQ6, CRYAB, CSRP3, CYP27B1, DBR1, DDOST, DES, DMD, DNASE2, DOCK11, DOLK, DPAGT1, DSG2, DSP, EMD, ENPP1, ERCC2, ERCC3, ERCC4, ERCC6, ERCC8, FAS,
FASLG, FBN1, FGFR1, FH, FHL1, FHL2, FKTN, FLCN, FLNA, FLNC, FUCA1, FUZ, G6PC3, GATAD1, GET3, GNA11, GNAS, GNB2, GRM7, GTF2E2, GTF2H5, H4C5, HAND2, HAVCR2, HEPACAM,
HOXA13, IFIH1, IGF1R, IKBKG, INPP5K, INSR, JPH2, KCNJ6, KCNK9, KCTD1, KDM1A, KIF11, KRAS, LAMA4, LCK, LDB3, LEMD2, LEMD3, LIPE, LMF1, LMNA, LMNB2, LMOD2, LSM11, LZTR1,
MAD1L1, MC4R, MEFV, MEN1, MFN2, MNX1, MPLKIP, MSTO1, MT-ND5, MT-RNR1, MT-TF, MT-TH, MT-TK, MT-TL1, MT-TP, MT-TQ, MT-TS1, MT-TS2, MTX2, MYBPC3, MYH6, MYH7, MYPN, MYSM1, NAA10,
NEXN, NF1, NF2, NOTCH3, NR3C1, NRAP, OTULIN, PCSK1, PCYT1A, PDE11A, PDGFRB, PHGDH, PIK3CA, PIK3R1, PLAAT3, PLIN1, PLN, PMM2, POLD1, POLR3A, POMC, POMP, PORCN, PPARG, PPCS,
PPP1R15B, PPP2R5C, PRDM10, PRDM16, PRIM1, PRKACA, PRKAR1A, PSEN1, PSEN2, PSMB4, PSMB8, PSMG2, PTEN, PTF1A, PTPN6, RAF1, RBM20, RBM28, RNASEH2A, RNASEH2B, RNASEH2C, RNF113A, RNU5B-1, RNU7-1, RPL10,
RPL3L, SAMHD1, SCN5A, SDHA, SERPINA1, SGCD, SKI, SLC25A24, SLC29A3, SLC2A2, SMARCB1, SOX18, SPRED1, SPRTN, SUPT7L, SYNE1, SYNE2, TAF1, TAF1A, TAFAZZIN, TARS1, TBL1XR1, TBXT, TCAP, TGFB1,
TGFB3, TMEM43, TMPO, TNNC1, TNNI3, TNNT2, TOP3A, TP53, TPM1, TRAPPC14, TREM2, TREX1, TRMT10A, TTN, TWIST2, TXNRD2, TYROBP, USP48, USP8, VANGL1, VANGL2, VCL, VDR, VEZF1, VPS4A,
WRN, ZMPSTE24, ZRSR2, ZSWIM6
